Organism: Xenopus tropicalis
Source: Gene Ontology annotations
Aspect: molecular function
Evidence codes: IBA biological aspect of ancestor; IEA electronic annotation

Genes annotated directly (2):
- mthfd2l: enables, IEA
- mthfd2: enables, IEA; IBA

GO term: methylenetetrahydrofolate dehydrogenase (NAD+) activity
Catalysis of the reaction: (6R)-5,10-methylene-5,6,7,8-tetrahydrofolate + NAD+ = (6R)-5,10-methenyltetrahydrofolate + NADH.
Identifier: GO:0004487
Parent terms: is a oxidoreductase activity, acting on the CH-NH group of donors, NAD or NADP as acceptor
